Organism: Danio rerio
Source: FishEnrichr library Anatomy GeneRIF Predicted zscore
Set type: genes predicted for the term from their co-expression with genes already linked to it

Genes (48):
cdh5 kank2 cdh2 wwtr1 gpib dusp6 ltbp3 mustn1b prdm5 itga5 nppb gata4 hspb7 mmp15b smtnl2 hes4 tgfb3 nr2e1 notch3 dtnba rnf207b notch1b tbx5a pax7b myo1cb
mvp fabp7a ifitm1 myh10 heg1 kcnh6a nppa gpc4 hey1 myh9a trpm7 nrarpa tgfb2 atf3 plxnb2a.1 brca2 gja1b boc zeb1b trpv4 popdc2 amotl2a nkx2-5

Set: retinal photoreceptor layer
